adult abdominal segment 1 anterior compartment
Drosophila melanogaster, FlyBase phenotype annotations (phenotypic class, or the anatomical structure affected)

Any adult segment anterior compartment (FBbt:00111573) that is part of some abdominal segment 1 (FBbt:00000022).

Identifier: FBbt:00111584
Parent terms: is a adult abdominal segment anterior compartment; part of adult abdominal segment 1

Genes whose perturbation gives this phenotype (1):
- Ubx (Ultrabithorax): Ubx<MX4> PMID:3917555; Ubx<MX3> PMID:3917555; Ubx<MX1> PMID:3917555; 2 more
